intestinal cell development variant
Caenorhabditis elegans, WormBase phenotype annotations

Any variation in the progression of an intestinal cell over time, from initial commitment of the cell to a specific fate, to the fully functional differentiated cell compared to control.

Identifier: WBPhenotype:0000705
Parent terms: is a cell development variant; is a intestinal development variant
Child terms with annotated genes: intestinal cell proliferation variant (2); gut granule development variant (56); intestinal microvilli variant (1)

Genes whose perturbation gives this phenotype (3):
- cki-1 (Cyclin-dependent kinase inhibitor 1): (RNAi) WBPaper00005260
- dsh-2 (DiSHevelled related): (RNAi) WBPaper00035600
- cdc-25.1 (M-phase inducer phosphatase cdc-25.1): (RNAi) WBPaper00005260

Further genes annotated to more specific terms (59):
ZK742.3 glo-1 glo-3 swsn-1 piga-1 ZK742.4 rpn-8 apb-3 glo-2 ZK742.6 pad-2 pos-1 par-5 cye-1 tat-1 lmp-1 tyms-1 glo-4 gld-2 skn-1 emb-34 vps-34 gld-3 act-5 emb-21
tbc-2 C33D12.17 pop-1 apm-3 rba-1 apr-1 eat-20 swsn-4 hut-1 ceh-31 vps-16 R12E2.17 xpo-1 cbs-1 tlf-1 lrr-1 cad-1 txdc-9 eps-8 pgp-2 emb-13 emb-26 cel-1 par-1 kin-19
pbrm-1 H30A04.2 neg-1 rev-1 clec-178 ost-1 vps-41 mom-2 sma-5
